Organism: Homo sapiens
Source: Human Phenotype Ontology gene annotations

Genes with this phenotype in their diseases (1):
- PRPS1 (phosphoribosyl pyrophosphate synthetase 1): X-linked intellectual disability-limb spasticity-retinal dystrophy-arginine vasopressin deficiency (ORPHA:423479, occasional)

Phenotype: 1-minute APGAR score of 0
Identifier: HP:0030927
Parent terms: is a Low 1-minute APGAR score
